distal arthrogryposis type 2A
Xenopus tropicalis, Alliance of Genome Resources disease annotations

A Freeman-Sheldon syndrome that has material basis in heterozygous mutation in the MYH3 gene on chromosome 17p13.1.

Identifier: DOID:0111605
Synonyms: DA2A; distal arthrogryposis type 2A (Freeman-Sheldon)
Parent terms: is a autosomal dominant disease; is a Freeman-Sheldon syndrome
Evidence codes: IEA electronic annotation

Associated genes (16):
- LOC100485637 (myosin-7): implicated via orthology, IEA based on Mhc (Dme)
- LOC100493121 (myosin-4): implicated via orthology, IEA based on Mhc (Dme)
- LOC100495065 (myosin-3): implicated via orthology, IEA based on MYH3 (Hsa), Mhc (Dme)
- LOC100495212 (myosin-4-like): implicated via orthology, IEA based on Mhc (Dme)
- LOC100495802 (myosin-4-like): implicated via orthology, IEA based on Mhc (Dme)
- LOC100495968 (myosin-4): implicated via orthology, IEA based on Mhc (Dme)
- LOC101730386 (myosin-4-like): implicated via orthology, IEA based on Mhc (Dme)
- myh13 (myosin, heavy chain 13, skeletal muscle): implicated via orthology, IEA based on Mhc (Dme)
- myh15 (myosin heavy chain 15): implicated via orthology, IEA based on Mhc (Dme)
- myh2 (myosin, heavy chain 2, skeletal muscle, adult): implicated via orthology, IEA based on Mhc (Dme)
- myh3 (myosin, heavy chain 3, skeletal muscle, embryonic): implicated via orthology, IEA based on Mhc (Dme)
- myh4 (myosin, heavy chain 4, skeletal muscle): implicated via orthology, IEA based on Mhc (Dme)
- myh4l (myosin heavy chain 4 like): implicated via orthology, IEA based on Mhc (Dme)
- myh7b (myosin, heavy chain 7B, cardiac muscle, beta): implicated via orthology, IEA based on Mhc (Dme)
- myh7l (myosin, heavy chain 7, cardiac muscle, beta): implicated via orthology, IEA based on Mhc (Dme)
- myh8 (myosin, heavy chain 8, skeletal muscle, perinatal): implicated via orthology, IEA based on Mhc (Dme)
